Proteins Involved in Prolactinoma
Homo sapiens, Enrichr library Elsevier Pathway Collection

Set type: genes taking part in a curated pathway
Resource: http://www.transgene.ru/disease-pathways/

Genes (31):
AIP, BMP4, CCND1, CYP19A1, DRD2, EGF, ESR1, ESR2, FGF2, FGF4, GHRHR, GHRL, IGF1, ITGB1, KLK1, LIF, MEN1, NCOA3, NGF, NOG, PDGFA, PRL, PRLR, PTTG1, TGFA,
TGFB1, TGFBR2, TH, THBS1, VEGFA, VIP
